Organism: Schizosaccharomyces pombe
Source: PomBase single-locus phenotype annotations

Genes whose perturbation gives this phenotype (1):
- cdc8 (tropomyosin): cdc8-27 (amino_acid_mutation, Not assayed or wild type, microscopy) PMID:20705471

Further genes annotated to more specific terms (4):
- myo2 (myosin II heavy chain myo2)
- rlc1 (myosin II regulatory light chain Rlc1)
- cdc4 (myosin II light chain cdc4)
- rng3 (UCS-domain protein Rng3)

Phenotype: abnormal microfilament motor activity
A molecular function phenotype in which the observed rate or other property of a microfilament motor activity is abnormal.
Identifier: FYPO:0006093
Synonyms: abnormal actin filament motor activity; abnormal microfilament motor (ATPase) activity
Parent terms: is a abnormal molecular function
Child terms with annotated genes: decreased microfilament motor activity (4)
